Phenotype: resistance to chemicals: decreased (valinomycin)
Species: Saccharomyces cerevisiae S288C
Database: Saccharomyces Genome Database phenotype annotations
Parent terms: is a resistance to chemicals: decreased

Genes whose perturbation gives this phenotype (107):
- YMR245W: null, systematic mutation set PMID:27711131
- ERG4 (delta(24(24(1)))-sterol reductase): null, classical genetics, stain specific with decreased resistance in the W303 background, but normal levels of resistance in  PMID:27711131
- LEM3 (Lem3p): null, systematic mutation set PMID:27711131
- POR2 (putative porin POR2): null, heterozygous diploid, systematic mutation set PMID:24360837
- YLH47 (Ylh47p): null, heterozygous diploid, systematic mutation set PMID:24360837
- VRP1 (Vrp1p): null, systematic mutation set PMID:27711131
- SRT1 (ditrans,polycis-polyprenyl diphosphate synthase): null, heterozygous diploid, systematic mutation set PMID:24360837
- OSH3 (oxysterol-binding protein related protein OSH3): null, heterozygous diploid, systematic mutation set PMID:24360837; null, homozygous diploid, systematic mutation set PMID:24360837; null, systematic mutation set PMID:27711131
- MRH4 (ATP-dependent RNA helicase): null, homozygous diploid, systematic mutation set PMID:24360837
- IPT1 (inositolphosphotransferase): null, heterozygous diploid, systematic mutation set PMID:24360837; null, homozygous diploid, systematic mutation set PMID:24360837
- AYR1 (acylglycerone-phosphate reductase): null, heterozygous diploid, systematic mutation set PMID:24360837
- CDC73 (Cdc73p): null, heterozygous diploid, systematic mutation set PMID:24360837
- MGR2 (Mgr2p): null, systematic mutation set PMID:27711131
- GUT1 (glycerol kinase): null, systematic mutation set PMID:27711131
- CHS1 (chitin synthase CHS1): null, systematic mutation set PMID:27711131
- MRX14 (mitochondrial 54S ribosomal protein bL34m MRX14): null, heterozygous diploid, systematic mutation set PMID:24360837
- NEM1 (Nem1-Spo7 phosphatase catalytic subunit NEM1): null, heterozygous diploid, systematic mutation set PMID:24360837
- ERG3 (C-5 sterol desaturase): null, classical genetics PMID:27711131; null, systematic mutation set PMID:27711131
- CRD1 (cardiolipin synthase): null, systematic mutation set PMID:27711131
- YOR1 (ATP-binding cassette transporter YOR1): null, heterozygous diploid, systematic mutation set PMID:24360837
- MRPL17 (mitochondrial 54S ribosomal protein mL46 MRPL17): null, homozygous diploid, systematic mutation set PMID:24360837
- BUD6 (formin-mediated actin nucleation enhancer): null, heterozygous diploid, systematic mutation set PMID:24360837
- LEO1 (Paf1-complex subunit LEO1): null, heterozygous diploid, systematic mutation set PMID:24360837
- YIL014C-A (uncharacterized protein): null, heterozygous diploid, systematic mutation set PMID:24360837
- PFK26 (6-phosphofructo-2-kinase): null, heterozygous diploid, systematic mutation set PMID:24360837
- VPS501 (sorting nexin family protein): null, heterozygous diploid, systematic mutation set PMID:24360837
- MRPL51 (mitochondrial 54S ribosomal protein mL43 MRPL51): null, homozygous diploid, systematic mutation set PMID:24360837
- SPC98 (Spc98p): null, heterozygous diploid, systematic mutation set PMID:24360837
- TAF14 (TATA-binding protein-associated factor TAF14): null, systematic mutation set PMID:27711131
- RIM2 (Rim2p): null, heterozygous diploid, systematic mutation set PMID:24360837
- SPT21 (Spt21p): null, systematic mutation set PMID:27711131
- PRM5 (pheromone-regulated protein PRM5): null, heterozygous diploid, systematic mutation set PMID:24360837
- MRPL9 (mitochondrial 54S ribosomal protein uL3m MRPL9): null, homozygous diploid, systematic mutation set PMID:24360837
- SSQ1 (Hsp70 family ATPase SSQ1): null, homozygous diploid, systematic mutation set PMID:24360837
- RSN1 (Rsn1p): null, heterozygous diploid, systematic mutation set PMID:24360837
- SUR1 (mannosylinositol phosphorylceramide synthase catalytic subunit SUR1): null, heterozygous diploid, systematic mutation set PMID:24360837; null, homozygous diploid, systematic mutation set PMID:24360837
- MTF1 (RNA polymerase specificity factor): null, homozygous diploid, systematic mutation set PMID:24360837
- YPP1 (Ypp1p): null, heterozygous diploid, systematic mutation set PMID:24360837
- YOR200W: null, homozygous diploid, systematic mutation set PMID:24360837
- XBP1 (Xbp1p): null, heterozygous diploid, systematic mutation set PMID:24360837
- SNF12 (Snf12p): null, heterozygous diploid, systematic mutation set PMID:24360837
- GEP5 (Gep5p): null, homozygous diploid, systematic mutation set PMID:24360837
- MRPS35 (mitochondrial 37S ribosomal protein mS45 MRPS35): null, homozygous diploid, systematic mutation set PMID:24360837
- CTK3 (Ctk3p): null, systematic mutation set PMID:27711131
- LAF1 (Laf1p): null, heterozygous diploid, systematic mutation set PMID:24360837; null, homozygous diploid, systematic mutation set PMID:24360837
- YOR333C: null, heterozygous diploid, systematic mutation set PMID:24360837
- LAM1 (Lam1p): null, homozygous diploid, systematic mutation set PMID:24360837; null, systematic mutation set PMID:27711131
- MRPS12 (mitochondrial 37S ribosomal protein uS12m MRPS12): null, homozygous diploid, systematic mutation set PMID:24360837
- AAD14 (putative aryl-alcohol dehydrogenase): null, heterozygous diploid, systematic mutation set PMID:24360837
- REX2 (Rex2p): null, systematic mutation set PMID:27711131
- TRS85 (Trs85p): null, heterozygous diploid, systematic mutation set PMID:24360837
- MRPL11 (mitochondrial 54S ribosomal protein uL10m MRPL11): null, homozygous diploid, systematic mutation set PMID:24360837
- GGC1 (Ggc1p): null, homozygous diploid, systematic mutation set PMID:24360837
- YHL005C (uncharacterized protein): null, systematic mutation set PMID:27711131
- MSF1 (phenylalanine--tRNA ligase): null, heterozygous diploid, systematic mutation set PMID:24360837
- UBC12 (NEDD8-conjugating protein UBC12): null, heterozygous diploid, systematic mutation set PMID:24360837
- SMI1 (Smi1p): null, systematic mutation set PMID:27711131
- RAV2 (Rav2p): null, homozygous diploid, systematic mutation set PMID:24360837
- YGL072C: null, heterozygous diploid, systematic mutation set PMID:24360837
- YML089C: null, systematic mutation set PMID:27711131
- YJL175W: null, systematic mutation set PMID:27711131
- YPR126C: null, heterozygous diploid, systematic mutation set PMID:24360837
- SNF4 (AMP-activated serine/threonine-protein kinase regulatory subunit SNF4): null, heterozygous diploid, systematic mutation set PMID:24360837
- SIP3 (Sip3p): null, homozygous diploid, systematic mutation set PMID:24360837
- GTF1 (glutamyl-tRNA(Gln) amidotransferase subunit F): null, homozygous diploid, systematic mutation set PMID:24360837
- SWI3 (Swi3p): null, heterozygous diploid, systematic mutation set PMID:24360837
- MDM38 (ribosome-binding protein MDM38): null, heterozygous diploid, systematic mutation set PMID:24360837; null, homozygous diploid, systematic mutation set PMID:24360837; null, systematic mutation set PMID:27711131
- PET9 (ADP/ATP carrier protein PET9): null, heterozygous diploid, systematic mutation set PMID:24360837
- YML090W: null, systematic mutation set PMID:27711131
- OPI9 (Dubious open reading frame; unlikely to encode a functional protein, based on available experimental and comparative sequence data; partially overlaps the verified ORF VRP1/YLR337C): null, systematic mutation set PMID:27711131
- SAP30 (Sap30p): null, systematic mutation set PMID:27711131
- SHE9 (She9p): null, heterozygous diploid, systematic mutation set PMID:24360837
- ILM1 (Ilm1p): null, systematic mutation set PMID:27711131
- MDM35 (Mdm35p): null, systematic mutation set PMID:27711131
- RIM1 (Rim1p): null, homozygous diploid, systematic mutation set PMID:24360837
- YLR282C: null, heterozygous diploid, systematic mutation set PMID:24360837
- YDR220C: null, heterozygous diploid, systematic mutation set PMID:24360837
- FRA1 (aminopeptidase P): null, systematic mutation set PMID:27711131
- CLC1 (clathrin light chain CLC1): null, heterozygous diploid, systematic mutation set PMID:24360837
- YSP2 (Ysp2p): null, homozygous diploid, systematic mutation set PMID:24360837
- ELO2 (fatty acid elongase ELO2): null, systematic mutation set PMID:27711131
- INP53 (phosphatidylinositol-3-/phosphoinositide 5-phosphatase INP53): null, homozygous diploid, systematic mutation set PMID:24360837
- MCM2 (MCM DNA helicase complex subunit MCM2): null, heterozygous diploid, systematic mutation set PMID:24360837
- GPI14 (glycosylphosphatidylinositol-alpha 1,4 mannosyltransferase I): null, heterozygous diploid, systematic mutation set PMID:24360837
- PET112 (glutamyl-tRNA(Gln) amidotransferase subunit PET112): null, homozygous diploid, systematic mutation set PMID:24360837
- THS1 (threonine--tRNA ligase THS1): null, heterozygous diploid, systematic mutation set PMID:24360837
- HOI1 (lipid homeostasis maintenance protein HOI1): null, heterozygous diploid, systematic mutation set PMID:24360837
- ATP10 (Atp10p): null, systematic mutation set PMID:27711131
- PEP3 (tethering complex subunit PEP3): null, systematic mutation set PMID:27711131
- ELO3 (fatty acid elongase ELO3): null, systematic mutation set PMID:27711131
- COA6 (Coa6p): null, systematic mutation set PMID:27711131
- MMS22 (Mms22p): null, heterozygous diploid, systematic mutation set PMID:24360837
- AEP1 (Aep1p): null, systematic mutation set PMID:27711131
- HXK2 (hexokinase 2): null, homozygous diploid, systematic mutation set PMID:24360837
- CTR9 (Ctr9p): null, systematic mutation set PMID:27711131
- MRX20 (Mrx20p): null, systematic mutation set PMID:27711131
- CST6 (Cst6p): null, homozygous diploid, systematic mutation set PMID:24360837
- YNL190W (uncharacterized protein): null, heterozygous diploid, systematic mutation set PMID:24360837
- SOV1 (Sov1p): null, homozygous diploid, systematic mutation set PMID:24360837
- HRB1 (mRNA-binding protein): null, heterozygous diploid, systematic mutation set PMID:24360837
- VIP1 (inositol polyphosphate kinase VIP1): null, systematic mutation set PMID:27711131
- YLR294C: null, systematic mutation set PMID:27711131
- SAM4 (S-adenosylmethionine-homocysteine S-methyltransferase SAM4): null, heterozygous diploid, systematic mutation set PMID:24360837
- CKA2 (casein kinase 2 catalytic subunit CKA2): null, homozygous diploid, systematic mutation set PMID:24360837
- RRD1 (peptidylprolyl isomerase RRD1): null, heterozygous diploid, systematic mutation set PMID:24360837
- MRPL7 (mitochondrial 54S ribosomal protein uL5m MRPL7): null, homozygous diploid, systematic mutation set PMID:24360837
- FAS1 (tetrafunctional fatty acid synthase subunit FAS1): null, heterozygous diploid, systematic mutation set PMID:24360837
